microRNA set: Nsun4
Species: Mus musculus
Database: miEAA, miRTarBase mature

microRNAs (1):
mmu-miR-124-3p
